Organism: Homo sapiens
Source: DSigDB
Evidence: PubChem bioassay activity

Targets (1):
- NR1I2 (nuclear receptor subfamily 1 group I member 2): Potency 50.1187 uM

Compound: Lauramine oxide
